Organism: Homo sapiens
Source: Harmonizome dataset HMDB Metabolites of Enzymes
Set type: metabolite
Association: protein-metabolite associations by manual literature curation
Measurement: association by literature curation

Genes (34):
APOA1 APOA4 APOA5 APOB APOC3 APOE CD36 CEL CES1 CETP CPT1A CPT1B CPT2 DGAT1 DGAT2 LIPA LIPC LIPE LIPF LIPG LPL MGLL MOGAT1 MOGAT2 MOGAT3
MTTP P4HB PLB1 PNLIP PNLIPRP1 PNLIPRP2 PNPLA3 PNPLA4 SLC27A1

Gene set: TG(18:1(11Z)/20:3n6/18:3(9Z,12Z,15Z))
Link: http://www.hmdb.ca/metabolites/HMDB49464
